Organism: Homo sapiens
Source: Harmonizome dataset HMDB Metabolites of Enzymes
Set type: metabolite
Association: protein-metabolite associations by manual literature curation
Measurement: association by literature curation

Genes (77):
ABCB4 APOA5 ARFGAP1 ATP10A ATP10B ATP10D ATP11A ATP11B ATP11C ATP8A1 ATP8A2 ATP8B1 ATP8B2 ATP8B3 ATP8B4 ATP9A BDH1 CEPT1 CHKA CHPT1 CLC LCAT LPCAT1 LPCAT2 LPCAT3
LRAT LYPLA1 LYPLA2 MOGAT2 PCTP PCYT1A PCYT1B PEBP1 PEBP4 PEMT PITPNA PITPNB PITPNM1 PITPNM2 PITPNM3 PLA2G10 PLA2G12A PLA2G12B PLA2G15 PLA2G1B PLA2G2A PLA2G2C PLA2G2D PLA2G2E PLA2G2F
PLA2G3 PLA2G4A PLA2G4B PLA2G4C PLA2G4D PLA2G4E PLA2G4F PLA2G5 PLA2G6 PLB1 PLCD3 PLD1 PLD2 PLD3 PLD4 PLD6 PLSCR1 PLSCR2 PLSCR3 PLSCR4 PLSCR5 PLTP PNPLA6 PTDSS1 SCGB1A1
SGMS1 SGMS2

Gene list: PC(24:1(15Z)/18:4(6Z,9Z,12Z,15Z))
Link: http://www.hmdb.ca/metabolites/HMDB08799
